Organism: Homo sapiens
Source: miEAA, GO Annotations indirect mature

microRNAs (83):
- hsa-let-7b-5p
- hsa-miR-124-3p
- hsa-miR-1286
- hsa-miR-1299
- hsa-miR-130b-5p
- hsa-miR-152-5p
- hsa-miR-155-5p
- hsa-miR-16-5p
- hsa-miR-182-3p
- hsa-miR-193b-3p
- hsa-miR-19a-3p
- hsa-miR-19b-3p
- hsa-miR-202-3p
- hsa-miR-203a-5p
- hsa-miR-20b-3p
- hsa-miR-29a-5p
- hsa-miR-302a-3p
- hsa-miR-302b-3p
- hsa-miR-302c-3p
- hsa-miR-302d-3p
- hsa-miR-302e
- hsa-miR-30a-5p
- hsa-miR-3125
- hsa-miR-3137
- hsa-miR-3202
- hsa-miR-365a-3p
- hsa-miR-365b-3p
- hsa-miR-372-3p
- hsa-miR-373-3p
- hsa-miR-381-5p
- hsa-miR-382-5p
- hsa-miR-3910
- hsa-miR-3916
- hsa-miR-3920
- hsa-miR-3978
- hsa-miR-4314
- hsa-miR-4428
- hsa-miR-449b-3p
- hsa-miR-4524b-3p
- hsa-miR-4533
- hsa-miR-455-3p
- hsa-miR-4678
- hsa-miR-4691-3p
- hsa-miR-4722-5p
- hsa-miR-4732-5p
- hsa-miR-4753-3p
- hsa-miR-4766-5p
- hsa-miR-4768-5p
- hsa-miR-4782-5p
- hsa-miR-495-5p
- hsa-miR-5093
- hsa-miR-516b-5p
- hsa-miR-519a-3p
- hsa-miR-519b-3p
- hsa-miR-519c-3p
- hsa-miR-520a-3p
- hsa-miR-520b-3p
- hsa-miR-520c-3p
- hsa-miR-520d-3p
- hsa-miR-520e-3p
- hsa-miR-569
- hsa-miR-5692a
- hsa-miR-5700
- hsa-miR-5706
- hsa-miR-597-3p
- hsa-miR-605-3p
- hsa-miR-6128
- hsa-miR-6776-5p
- hsa-miR-6809-3p
- hsa-miR-6817-3p
- hsa-miR-6832-5p
- hsa-miR-6833-3p
- hsa-miR-6859-5p
- hsa-miR-6861-5p
- hsa-miR-6873-3p
- hsa-miR-7-5p
- hsa-miR-7110-3p
- hsa-miR-7156-3p
- hsa-miR-7977
- hsa-miR-873-5p
- hsa-miR-875-3p
- hsa-miR-877-5p
- hsa-miR-98-5p

microRNA set: negative regulation of secretion by cell (GO:1903531)
